Organism: Homo sapiens
Source: miEAA, GO Annotations indirect mature

microRNAs (55):
hsa-miR-1226-3p hsa-miR-124-3p hsa-miR-125b-5p hsa-miR-1293 hsa-miR-139-3p hsa-miR-1587 hsa-miR-1827 hsa-miR-185-5p hsa-miR-1911-3p hsa-miR-195-5p hsa-miR-19a-3p hsa-miR-203a-3p hsa-miR-21-3p hsa-miR-21-5p hsa-miR-219b-3p hsa-miR-26b-5p hsa-miR-302f hsa-miR-3147 hsa-miR-3620-5p hsa-miR-363-5p hsa-miR-4259 hsa-miR-4289 hsa-miR-4432 hsa-miR-4437 hsa-miR-4483
hsa-miR-451b hsa-miR-4537 hsa-miR-4670-3p hsa-miR-4674 hsa-miR-4696 hsa-miR-4722-5p hsa-miR-4733-3p hsa-miR-4742-3p hsa-miR-4768-3p hsa-miR-486-5p hsa-miR-505-5p hsa-miR-587 hsa-miR-634 hsa-miR-6501-3p hsa-miR-6512-3p hsa-miR-664a-3p hsa-miR-665 hsa-miR-6720-5p hsa-miR-6742-3p hsa-miR-6745 hsa-miR-6756-5p hsa-miR-6766-5p hsa-miR-6776-5p hsa-miR-6808-5p hsa-miR-6840-3p
hsa-miR-6849-3p hsa-miR-6893-5p hsa-miR-8060 hsa-miR-92b-3p hsa-miR-940

microRNA set: lipoxygenase pathway (GO:0019372)
